Organism: Danio rerio
Source: FishEnrichr library GO Biological Process GeneRIF Predicted zscore
Set type: genes predicted for the term from their co-expression with genes already linked to it

Genes (87):
- actn2b (actinin, alpha 2b)
- adgra2 (adhesion G protein-coupled receptor A2)
- ahr2 (aryl hydrocarbon receptor 2)
- akt2 (AKT serine/threonine kinase 2)
- aplnra (apelin receptor a)
- aqp8a.1 (aquaporin 8a, tandem duplicate 1)
- bmp10 (bone morphogenetic protein 10)
- cav1 (caveolin 1)
- cbfb (core-binding factor subunit beta)
- ccdc80 (coiled-coil domain containing 80)
- cdh5 (cadherin 5)
- cers2b (ceramide synthase 2b)
- col12a1a (collagen, type XII, alpha 1a)
- col12a1b (collagen, type XII, alpha 1b)
- col1a1b (collagen, type I, alpha 1b)
- csf3a (colony stimulating factor 3 (granulocyte) a)
- csrp1a (cysteine and glycine rich protein 1a)
- ctnna1 (catenin alpha 1)
- ctsba (cathepsin Ba)
- ctsk (cathepsin K)
- ddit3 (DNA damage inducible transcript 3)
- dusp6 (dual specificity phosphatase 6)
- ehd1b (EH domain containing 1b)
- eng (endoglin)
- epas1b (endothelial PAS domain protein 1b)
- erbb2 (erb-b2 receptor tyrosine kinase 2)
- fermt2 (FERM domain containing kindlin 2)
- flt1 (fms related receptor tyrosine kinase 1)
- fn1a (fibronectin 1a)
- fn1b (fibronectin 1b)
- fzd2 (frizzled class receptor 2)
- gata5 (GATA binding protein 5)
- gata6 (GATA binding protein 6)
- gna12a (G protein subunit alpha 12a)
- heg1 (heart development protein with EGF like domains 1)
- hspb7 (heat shock protein family B (small) member 7)
- hspg2 (heparan sulfate proteoglycan 2)
- igf2b (insulin like growth factor 2b)
- igfbp6b (insulin like growth factor binding protein 6b)
- il4r.1 (interleukin 4 receptor, tandem duplicate 1)
- il6st (interleukin 6 cytokine family signal transduce)
- itga5 (integrin subunit alpha 5)
- itgb1a (integrin subunit beta 1a)
- kdm6ba (lysine demethylase 6Ba)
- kdm7aa (lysine demethylase 7A a)
- kdr (kinase insert domain receptor (a type III receptor tyrosine kinase))
- kdrl (kinase insert domain receptor like)
- kitlga (kit ligand a)
- krt8 (keratin 8)
- lamb1a (laminin subunit beta 1a)
- lbx2 (ladybird homeobox 2)
- ltbp3 (latent transforming growth factor beta binding protein 3)
- macf1a (microtubule actin crosslinking factor 1a)
- mafba (MAF bZIP transcription factor Ba)
- mical2a (microtubule associated monooxygenase, calponin and LIM domain containing 2a)
- mmp15a (matrix metallopeptidase 15a)
- msna (moesin a)
- myh10 (myosin, heavy chain 10, non-muscle)
- myo18ab (myosin XVIIIA b)
- myo1cb (myosin Ic, paralog b)
- notch1b (notch receptor 1b)
- pdgfrb (platelet-derived growth factor receptor, beta polypeptide)
- piezo1 (piezo type mechanosensitive ion channel component 1 (Er blood group))
- plxnb2a.1 (plexin b2a, tandem duplicate 1)
- ppp2r3a (protein phosphatase 2, regulatory subunit B'', alpha)
- prdm1a (PR domain containing 1a, with ZNF domain)
- prdm5 (PR domain containing 5)
- prkar1aa (protein kinase, cAMP-dependent, regulatory, type I, alpha (tissue specific extinguisher 1) a)
- ptgs2a (prostaglandin-endoperoxide synthase 2a)
- quob (quattro b)
- rab11a (RAB11a, member RAS oncogene family)
- rhoua (ras homolog family member Ua)
- rock2a (rho-associated, coiled-coil containing protein kinase 2a)
- runx1 (RUNX family transcription factor 1)
- scube3 (signal peptide, CUB domain, EGF-like 3)
- sdc2 (syndecan 2)
- serpine1 (serpin peptidase inhibitor, clade E (nexin, plasminogen activator inhibitor type 1), member 1)
- slc7a7 (solute carrier family 7 member 7)
- sptan1 (spectrin alpha, non-erythrocytic 1)
- stat3 (signal transducer and activator of transcription 3 (acute-phase response factor))
- tgfb1a (transforming growth factor, beta 1a)
- tgfb3 (transforming growth factor, beta 3)
- tpm4a (tropomyosin 4a)
- vclb (vinculin b)
- vgll4b (vestigial-like family member 4b)
- wwtr1 (WW domain containing transcription regulator 1)
- zbtb4 (zinc finger and BTB domain containing 4)

Gene list: response to calcium ion (GO:0051592)
